isolated microphthalmia 5
Homo sapiens, GenCC gene-disease validity submissions

Identifier: MONDO:0012605

Genes (1):
- MFRP (membrane frizzled-related protein): moderate (autosomal recessive, Ambry Genetics); strong (autosomal recessive, Labcorp Genetics (formerly Invitae)) PMID:1258954 PMID:12140190; supportive (autosomal recessive, Orphanet) PMID:17167404; definitive (autosomal recessive, G2P) PMID:1258954 PMID:15976030; 1 more
